# positive regulation of mitotic sister chromatid segregation (GO:0062033)

Organism: Mus musculus
Source: miEAA, GO Annotations indirect mature

microRNAs (3):
mmu-miR-5101, mmu-miR-204-5p, mmu-miR-425-5p
